# perinuclear region of cytoplasm

Organism: Saccharomyces cerevisiae S288C
Source: Gene Ontology annotations
Aspect: cellular component
Evidence codes: IBA biological aspect of ancestor; IDA direct assay; IEA electronic annotation

Cytoplasm situated near, or occurring around, the nucleus.

Genes annotated directly (9):
- BTN2 (Btn2p): located in, IDA PMID:18833194
- DCS1 (5'-(N(7)-methyl 5'-triphosphoguanosine)-(mRNA) diphosphatase): located in, IDA PMID:16963086; IEA
- DCS2 (5'-(N(7)-methyl 5'-triphosphoguanosine)-(mRNA) diphosphatase): located in, IDA PMID:16963086; IEA
- ECM22 (Ecm22p): located in, IDA PMID:18675371; IEA
- HYP2 (translation elongation factor eIF-5A): located in, IDA PMID:11861547
- NGR1 (Ngr1p): located in, IDA PMID:14570877
- SNX4 (Snx4p): located in, IDA (existence starts and ends during cellular response to nitrogen starvation) PMID:33678121
- UPC2 (Upc2p): located in, IDA PMID:18675371; IEA
- YDJ1 (type I HSP40 co-chaperone YDJ1): located in, IDA PMID:1869583; IEA

Genes annotated directly: located in, IEA (9):
- STO1 (Sto1p)
- XRN1 (chromatin-binding exonuclease XRN1)
- AFI1 (Afi1p)
- STM1 (Stm1p)
- CRM1 (exportin CRM1)
- SRP1 (karyopherin alpha)
- CBC2 (nuclear cap-binding protein subunit CBC2)
- NPL4 (nuclear protein localization protein 4)
- GCS1 (GTPase-activating protein GCS1)

Genes annotated directly: is active in, IBA (4):
BSD2, HSC82, HSP82, RNA1

Complexes and other annotated entities (1):
- DCS1 decapping scavenger complex: located in, IDA PMID:16963086

Further genes annotated to more specific terms (12):
LAM1, ERF2, SIP3, OSH2, SWH1, ATG39, YPF1, DPL1, ICE2, LRO1, AIM14, OSH3

Identifier: GO:0048471
Parent terms: is a cellular anatomical structure; part of cytoplasm
Child terms with annotated genes: perinuclear endoplasmic reticulum (12)
